GO term: regulation of meiotic cell cycle
Species: Rattus norvegicus
Database: Gene Ontology annotations
Description: Any process that modulates the rate or extent of progression through the meiotic cell cycle.
Identifier: GO:0051445
Synonyms: meiotic cell cycle modulation; meiotic cell cycle regulation; modulation of meiotic cell cycle progression; regulation of meiotic cell cycle progression; regulation of progression through meiotic cell cycle
Parent terms: is a regulation of cell cycle; is a regulation of reproductive process
Regulates: regulates meiotic cell cycle
Child terms with annotated genes: regulation of meiotic nuclear division (40); positive regulation of meiotic cell cycle (40); negative regulation of meiotic cell cycle (30)
Aspect: biological process
Evidence codes: IBA biological aspect of ancestor; IEA electronic annotation; ISO sequence orthology

Genes annotated directly (4):
- Aspm (assembly factor for spindle microtubules): involved in, IEA; ISO
- Mettl3 (methyltransferase 3, N6-adenosine-methyltransferase complex catalytic subunit): involved in, ISO
- Wapl (WAPL cohesin release factor): acts upstream of or within, ISO
- Spata22 (spermatogenesis associated 22): acts upstream of or within, ISO | involved in, IBA

Further genes annotated to more specific terms (71):
Akap1, Aurka, Calr, Camk2b, Ccnb1, Ccnb2, Cdc20, Cdc25a, Cdc25b, Cdk1, Cdk2, Cdk7, Chfr, Cpeb1, Dazl, Dmrt1, Dusp1, Eif4g3, Fbxo43, Fbxo5, Fzr1, Gja1, Gpr3, Grb14, Hormad1,
Hormad2, Igf1r, Insr, Lfng, Lif, Mapk15, Mastl, Meioc, Meiosin, Mos, Msx1, Msx2, Nanos2, Npm2, Nppc, Npr2, Ooep, Osm, Ovol1, Pde3a, Pdik1l, Piwil2, Pkmyt1, Plcb1, Prdm9,
Prkaca, Prkacb, Prkar1a, Prkar2a, Psma8, Rad1, Rad51ap1, Rbm46, Rps6ka2, Sirt2, Spdya, Stk35, Stra8, Trip13, Ttk, Ube2b, Wee2, Wnt4, Wnt5a, Ythdc2, Zwint
